Phenotype: normal protein localization to chromatin at centromere central core
Species: Schizosaccharomyces pombe
Database: PomBase single-locus phenotype annotations
Description: A cell phenotype observed in the vegetative growth phase of the life cycle in which the localization of a protein to chromatin at the central core of the centromeric regions is normal (i.e. indistinguishable from wild type).
Identifier: FYPO:0005079
Synonyms: normal protein localisation to chromatin at centromere central core; normal protein localization to chromatin at centromere central core during vegetative growth; normal protein localization to chromatin at centromeric central core
Parent terms: is a normal protein localization to chromatin during vegetative growth

Genes whose perturbation gives this phenotype (4):
- sfh1 (RSC complex subunit Sfh1): sfh1-13 (amino_acid_mutation, Not assayed or wild type, Chromatin immunoprecipitation experiment) PMID:30155942
- cbp1 (ARS-binding protein Cbp1): cbp1delta (deletion, Chromatin immunoprecipitation experiment) PMID:30155942
- ies6 (Ino80 complex subunit Les6): ies6delta (deletion, Chromatin immunoprecipitation experiment) PMID:28904333
- clr4 (histone lysine H3-K9 methyltransferase (Suv39) Clr4): clr4delta (deletion, Chromatin immunoprecipitation experiment) PMID:21151114
